Organism: Mus musculus
Source: Mouse Genome Informatics, Mammalian Phenotype annotations of single-gene genotypes

Genes whose perturbation gives this phenotype (20):
- Ryr1 (ryanodine receptor 1, skeletal muscle): Ryr1<tm1.1Dhm>/Ryr1<tm1.1Dhm> PMID:18003898
- Akt1 (Akt serine/threonine kinase 1): Akt1<tm1Hem>/Akt1<tm1Hem> PMID:15713628
- Pkp3 (plakophilin 3): Pkp3<tm1.1Fvr>/Pkp3<tm1.1Fvr> PMID:18079750
- St14 (suppression of tumorigenicity 14 (colon carcinoma)): St14<tm1Bug>/St14<tm1Bug> PMID:12032844
- Lef1 (lymphoid enhancer binding factor 1): Lef1<tm1Rug>/Lef1<tm1Rug> PMID:7958926
- Edaradd (EDAR associated via death domain): Edaradd<cr>/Edaradd<cr> PMID:1166079
- Nedd4 (neural precursor cell expressed, developmentally down-regulated 4): Nedd4<Gt(XA209)Byg>/Nedd4<Gt(XA209)Byg> PMID:18812566
- Mpzl3 (myelin protein zero-like 3): Mpzl3<rc>/Mpzl3<rc> PMID:15482472
- Foxn1 (forkhead box N1): Foxn1<tw>/Foxn1<tw> PMID:12893877; Foxn1<nu-2J>/Foxn1<nu-2J>
- Lhx2 (LIM homeobox protein 2): Lhx2<tm1Lcar>/Lhx2<tm1Lcar> PMID:20386748
- Sav1 (salvador family WW domain containing 1): Sav1<tm1Dlim>/Sav1<tm1Dlim> PMID:18369314
- Ctsl (cathepsin L): Ctsl<tm1Cptr>/Ctsl<tm1Cptr> PMID:11023992
- Ift27 (intraflagellar transport 27): Ift27<tm1a(EUCOMM)Hmgu>/Ift27<tm1a(EUCOMM)Hmgu> PMID:26023097
- Ppard (peroxisome proliferator activator receptor delta): Ppard<tm1Wwah>/Ppard<tm1Wwah> PMID:15713628
- Runx2 (runt related transcription factor 2): Runx2<tm1Mjo>/Runx2<+> PMID:18262513
- Raf1 (Raf1 proto-oncogene, serine/threonine kinase): Raf1<tm1Zim>/Raf1<tm1Zim> PMID:9767153
- Gorab (golgin, RAB6-interacting): Gorab<Gt(XG183)Byg>/Gorab<Gt(XG183)Byg> PMID:26967474
- Prss8 (serine protease 8 (prostasin)): Prss8<fr>/Prss8<tm1.1Hum> PMID:20201958
- Itpa (inosine triphosphatase (nucleoside triphosphate pyrophosphatase)): Itpa<tm1Skmi>/Itpa<tm1Skmi> PMID:19498443
- Zdhhc21 (zinc finger, DHHC domain containing 21): Zdhhc21<dep>/Zdhhc21<dep> PMID:19956733

Phenotype: underdeveloped hair follicles
arrest of or retarded differentiation of the epidermal invaginations from which the hair shaft develops
Identifier: MP:0000382
Parent terms: is a abnormal hair follicle development
